Organism: Mus musculus
Source: MSigDB 2026.2.Mm, GO molecular function

Members (15):
Bag5, Hspa4l, Bag4, Hsph1, Sil1, Pfn1, Hyou1, Hspa4, Bag3, Grpel2, Bag2, Grpel1, Hspbp1, Katnb1, Bag1

Gene list: GOMF_ATPASE_REGULATOR_ACTIVITY
ATPase regulator activity
Exact source: GO:0060590
